Organism: Xenopus laevis
Source: Gene Ontology annotations
Aspect: biological process
Evidence codes: IEA electronic annotation

Genes annotated directly (1):
- traf2.L (TNF receptor associated factor 2 L homeolog): acts upstream of or within, IEA

GO term: TORC2 complex disassembly
The disaggregation of a TORC2 complex into its constituent components.
Identifier: GO:1905670
Synonyms: rapamycin and nutrient-insensitive TOR complex disassembly; TOR complex 2 disassembly; TORC 2 complex disassembly; TORC2 disassembly
Parent terms: is a protein-containing complex disassembly
